microRNA set: protection from natural killer cell mediated cytotoxicity (GO:0042270)
Species: Mus musculus
Database: miEAA, GO Annotations indirect mature

microRNAs (1):
mmu-miR-17-5p
